# retinitis pigmentosa 101

Organism: Homo sapiens
Source: Rat Genome Database disease ontology annotations
Evidence codes: IAGP association of genotype and phenotype

A retinitis pigmentosa charaterized by macular edema, mild intraretinal pigment migration, and eventual widespread retinal atrophy that has material basis in compound heterozygous or homozygous mutation in the CLN3 gene on chromosome 16p12.

Genes annotated directly (1):
- CLN3 (CLN3 lysosomal/endosomal transmembrane protein, battenin): IAGP from ClinVar; IAGP from OMIM; IAGP from ClinVar PMID:17576681; 3 more

Identifier: DOID:0061299
Synonyms: RP101
Parent terms: is a autosomal recessive disease; is a retinitis pigmentosa
